Organism: Homo sapiens
Source: miEAA, miRPathDB GO Biological process mature

microRNAs (13):
hsa-miR-21-5p, hsa-miR-205-5p, hsa-miR-663a, hsa-miR-378a-3p, hsa-miR-4467, hsa-miR-185-5p, hsa-miR-422a, hsa-miR-664a-3p, hsa-miR-30b-5p, hsa-miR-6820-5p, hsa-miR-5587-3p, hsa-miR-125a-5p, hsa-miR-127-3p

microRNA set: regulation of histone deacetylation
